Relations of Homo sapiens ELOVL4 in MSigDB transcription factor motif sets, through Pathway Commons

ELOVL4 has its expression controlled by FOXO4; JUN; LEF1; MAZ; NR3C1; NRF1.